Set: HP_ABNORMAL_FETAL_MORPHOLOGY
Species: Homo sapiens
Database: MSigDB 2026.2.Hs, Human Phenotype Ontology
Description: Abnormal fetal morphology. Any structural anomaly of the fetus. []
Exact source: HP:0034058

Members (347):
ABCC6 ADA ADA2 ADAMTS3 ADAMTSL2 ADARB1 ADGRG6 AGGF1 AHCY ALG1 ALG8 ALG9 ALPK3 AMOTL1 ANKRD11 ARSL ASAH1 ASXL2 ATN1 ATP6V1B2 B9D1 BAZ1B BMPER BNC2 BRAF
BRD4 BSND BUB1 BUB1B BUB3 BUD23 CACNA1C CALCRL CAPRIN1 CARS2 CASP10 CBL CCBE1 CCDC22 CDAN1 CDC42BPB CEP57 CFAP221 CHD7 CHMP2B CHRNG CILK1 CLCN3 CLIP2 CLXN
COG8 COL11A1 COL1A1 COL1A2 COL2A1 CRB2 CRLS1 CSGALNACT1 CTSA DCLRE1C DDX6 DHCR7 DHPS DMRT2 DNAJC30 DOCK11 DOHH DPF2 DPYSL5 DST DYNC2H1 DYNC2I1 DYNC2I2 EBP EFNB1
EIF4H EIF5A ELN EMILIN1 ENPP1 EPB41 EPHB4 ESAM FANCB FANCF FAS FASLG FAT4 FBN1 FBXL4 FBXO22 FGF13 FGFR3 FH FIG4 FKBP6 FLG FLNA FLNB FLT4
FOXC2 FOXF1 FRAS1 GAA GATA1 GATA6 GATB GATC GBA1 GBE1 GLB1 GNB2 GPC6 GPI GRIP1 GRN GTF2I GTF2IRD1 GTF2IRD2 GUSB GYPC HADHA HBA1 HBA2 HDAC8
HEATR3 HLCS HNRNPK HOXD13 HPS6 HRAS HSD17B4 HSPG2 HYAL2 IFT80 IL2RG IL7R ITPR1 KIAA0586 KIF20A KIF26A KLF1 KMT2D KRAS LAMA5 LARS2 LBR LIMK1 LRPPRC LSM7
LTBP3 LYN LZTR1 MAPT MAU2 MAX MCM10 MCTP2 MDFIC MECOM MED16 METTL27 MGAT2 MKS1 MMACHC MRAS MRPS16 MRPS22 MUSK MYH7 MYL11 MYL9 MYT1L NCF1 NDUFB10
NEK1 NEK8 NEK9 NEU1 NEXN NIPBL NKX2-5 NPC1 NPC2 NPHP3 NR1H4 NRAS NSD1 NSF NUDCD3 NUP88 ODC1 PACS1 PAK2 PEX1 PEX10 PEX11B PEX12 PEX13 PEX14
PEX16 PEX19 PEX2 PEX26 PEX3 PEX5 PEX6 PGAP2 PGAP3 PI4KA PIEZO1 PIGA PIGL PIGN PIGO PIGV PIGW PIGY PIK3CA PKLR PLD1 PMM2 POR PPP3CA PSAT1
PSEN1 PSMB10 PTBP1 PTH1R PTPN11 QRICH1 QRSL1 RAB34 RAC1 RAD21 RAF1 RAG1 RAG2 RAP1B RASA2 RFC2 RHD RIT1 RMRP RNU4-2 RNU4ATAC RNU5B-1 RPL11 RPL15 RPL18
RPL26 RPL27 RPL31 RPL35 RPL35A RPL5 RPL8 RPL9 RPS10 RPS15A RPS17 RPS19 RPS20 RPS24 RPS26 RPS27 RPS28 RPS29 RPS6KC1 RPS7 RRAGC RRAS RRAS2 RYR1 RYR3
SCARF2 SCN4A SCN5A SLC17A5 SLC26A2 SLC27A4 SLC30A9 SLC31A1 SLC35A2 SLC35D1 SMC1A SMC3 SNAPIN SOS1 SOS2 SOX18 SPECC1L SPRED2 SPTA1 SPTB SQSTM1 SRSF1 STAG1 STS STX1A
TAFAZZIN TALDO1 TAPT1 TBC1D24 TBC1D32 TBCK TBL2 TCF4 TGM1 THOC2 THSD1 TLK2 TMEM106B TMEM270 TRA2B TRAF7 TREM2 TRIM37 TRIP11 TRIP13 TSR2 TTC7A TWIST2 TXNDC15 UGGT1
UROD UROS VAC14 VCP VPS35L VPS37D WASHC5 WDR35 WNT3 WNT4 WNT7A WT1 WWOX YWHAZ ZBTB18 ZBTB42 ZIC1 ZIC3 ZIC4 ZNF699 ZRSR2 ZSWIM6
